Curated Gene Ontology annotations of one organism
Evidence codes: ISS sequence or structural similarity

GTPase activity (molecular function, GO:0003924)
- L (RNA-directed RNA polymerase L): enables, ISS

exo-alpha-sialidase activity (molecular function, GO:0004308)
- HN (Hemagglutinin-neuraminidase): enables, ISS

Organism: Orthorubulavirus simiae
